Organism: Bos taurus
Source: Gene Ontology annotations
Aspect: molecular function
Evidence codes: IEA electronic annotation

Genes annotated directly (1):
- PMS2 (PMS1 homolog 2, mismatch repair system component): enables, IEA

Further genes annotated to more specific terms (2):
MSH2, MSH3

GO term: single base insertion or deletion binding
Binding to a double-stranded DNA region containing a single base insertion or deletion.
Identifier: GO:0032138
Parent terms: is a DNA insertion or deletion binding
Child terms with annotated genes: single guanine insertion binding (2); single thymine insertion binding (1)
